# potassium ion homeostasis

Organism: Homo sapiens
Source: Gene Ontology annotations
Aspect: biological process
Evidence codes: IDA direct assay; IEA electronic annotation; IMP mutant phenotype; ISS sequence or structural similarity

Any process involved in the maintenance of an internal steady state of potassium ions within an organism or cell.

Genes annotated directly (4):
- CYP11B2 (cytochrome P450 family 11 subfamily B member 2): involved in, IMP PMID:9838244
- SLC12A6 (solute carrier family 12 member 6): involved in, ISS
- KCNH2 (potassium voltage-gated channel subfamily H member 2): involved in, IDA PMID:7604285; IDA PMID:8587608
- SLC12A4 (solute carrier family 12 member 4): involved in, ISS

Genes annotated directly: involved in, IEA (4):
KCNA5, KCNQ1, KLHL3, WNK1

Further genes annotated to more specific terms (23):
ATP1A3, FXYD7, ATP1A1, ATP1B1, KCNJ13, KCTD7, KCNMA1, FXYD3, KCNJ2, ATP1A4, FXYD4, ATP4B, ATP1A2, ATP1B3, FXYD1, SLC12A2, FXYD5, ATP1B2, PRKACA, FXYD6, YWHAE, ATP4A, ATP12A

Identifier: GO:0055075
Parent terms: is a monoatomic cation homeostasis; is a inorganic ion homeostasis
Child terms with annotated genes: intracellular potassium ion homeostasis (23)
